amino acid transmembrane transport
Bos taurus, Gene Ontology annotations

The process in which an amino acid is transported across a membrane.

Identifier: GO:0003333
Synonyms: amino acid membrane transport
Parent terms: is a amino acid transport; is a transmembrane transport
Child terms with annotated genes: aspartate transmembrane transport (15); amino acid export across plasma membrane (1); amino acid transmembrane export from vacuole (3); vacuolar amino acid transmembrane transport (2); proline transmembrane transport (5); amino acid import across plasma membrane (24); serine import into mitochondrion (3); L-alpha-amino acid transmembrane transport (50); glycine import into mitochondrion (1); basic amino acid transmembrane transport (16)
Aspect: biological process
Evidence codes: IBA biological aspect of ancestor; IEA electronic annotation

Genes annotated directly (2):
- SLC38A2 (solute carrier family 38 member 2): involved in, IBA; IEA
- SLC7A8 (solute carrier family 7 member 8): involved in, IBA; IEA

Genes annotated directly: involved in, IBA (9):
- SLC7A11 (solute carrier family 7 member 11)
- SLC38A11 (solute carrier family 38 member 11)
- SLC7A6 (solute carrier family 7 member 6)
- SLC38A8 (solute carrier family 38 member 8)
- SLC38A10 (solute carrier family 38 member 10)
- LOC506670 (solute carrier family 7 member 13)
- SLC38A1 (solute carrier family 38 member 1)
- SLC38A7 (solute carrier family 38 member 7)
- SLC38A3 (solute carrier family 38 member 3)

Genes annotated directly: involved in, IEA (25):
A0A3Q1NM14, A0AAA9SJV2, A0AAA9TEL7, LOC104968422, LOC112442239, LOC112442378, LOC112442379, LOC112442412, LOC510904, LOC513941, LOC514552, LOC515755, LOC525820, LOC527385, LOC528332, LOC617141, LOC789418, MGC139164, SLC25A45, SLC38A9, SLC6A1, SLC6A11, SLC6A9, SLC7A14, SLC7A4

Further genes annotated to more specific terms (55):
SLC6A5, SLC1A5, SLC25A26, SLC1A3, LRRC8C, SLC1A6, SLC16A2, SLC6A13, SLC7A9, UCP2, SLC36A2, SLC7A7, SLC36A4, SFXN1, SFXN2, SLC25A13, SLC1A2, SLC25A15, SLC1A7, SLC1A4, SLC25A22, SLC38A6, SLC36A1, SLC47A1, LRRC8B,
SLC6A20, SLC17A7, TTYH3, SLC3A1, SLC25A12, SLC43A2, SLC66A1, ARL6IP5, MFSD12, LOC504861, SLC7A1, SLC6A6, SLC15A4, SLC7A3, MGC138914, SLC25A29, SLC22A2, TTYH1, SLC22A4, CLTRN, SLC25A38, SLC38A5, LRRC8E, SFXN3, TMEM44,
SLC1A1, SLC43A1, SLC7A2, SLC17A6, SLC6A19
